Organism: Homo sapiens
Source: Gene Ontology annotations
Aspect: biological process
Evidence codes: IBA biological aspect of ancestor; IDA direct assay; IEA electronic annotation; ISS sequence or structural similarity

Genes annotated directly (6):
- EXT1 (exostosin glycosyltransferase 1): involved in, IDA PMID:12907669
- HAS3 (hyaluronan synthase 3): involved in, ISS; IBA; IEA
- HAS2 (hyaluronan synthase 2): involved in, ISS; IBA; IEA
- EXT2 (exostosin glycosyltransferase 2): involved in, IDA PMID:12907669
- HAS1 (hyaluronan synthase 1): involved in, ISS; IBA
- FUT9 (fucosyltransferase 9): involved in, ISS; IEA

Further genes annotated to more specific terms (15):
PPP1R3C, PER2, FUT3, ACADM, EPM2A, UGP2, NHLRC1, GBE1, GYS1, GYG1, PGM2, GYG2, GYS2, NR1D1, AGL

GO term: polysaccharide biosynthetic process
The chemical reactions and pathways resulting in the formation of a polysaccharide, a polymer of many (typically more than 10) monosaccharide residues linked glycosidically.
Identifier: GO:0000271
Synonyms: glycan biosynthesis; glycan biosynthetic process; polysaccharide anabolism; polysaccharide biosynthesis; polysaccharide formation; polysaccharide synthesis
Parent terms: is a polysaccharide metabolic process; is a macromolecule biosynthetic process; is a carbohydrate biosynthetic process
Child terms with annotated genes: glucan biosynthetic process (14); Lewis a epitope biosynthetic process (1)
